Organism: Homo sapiens
Source: Alliance of Genome Resources disease annotations
Evidence codes: IAGP association of genotype and phenotype

Associated genes (1):
- LMBRD1 (LMBR1 domain containing 1): implicated, IAGP

Disease: methylmalonic aciduria and homocystinuria type cblF
A methylmalonic acidemia that is characterized by the accumulation of cobalamin in lysosomes which is then unable to synthesize the cofactors adenosylcobalamin (AdoCbl) and methylcobalamin (MeCbl) and that has material basis in homozygous or compound heterozygous mutation in the LMBRD1 gene on chromosome 6q13.
Identifier: DOID:0050717
Synonyms: cblF; cobalamin F deficiency; cobalamin F disease; defect in lysosomal release of cobalamin; MAHCF; Methylmalonic Acidemia and Homocystinuria, CblF Type
Parent terms: is a Methylmalonic Aciduria and Homocystinuria
